# mmu04070 Phosphatidylinositol signaling system

Organism: Mus musculus
Source: miEAA, miRWalk Pathways mature

microRNAs (34):
mmu-let-7b-5p, mmu-miR-124-3p, mmu-miR-126a-3p, mmu-miR-136-5p, mmu-miR-149-5p, mmu-miR-155-5p, mmu-miR-15a-5p, mmu-miR-17-5p, mmu-miR-181a-5p, mmu-miR-18a-5p, mmu-miR-19b-3p, mmu-miR-1a-3p, mmu-miR-205-5p, mmu-miR-20a-5p, mmu-miR-214-3p, mmu-miR-216a-5p, mmu-miR-217-5p, mmu-miR-21a-5p, mmu-miR-223-3p, mmu-miR-24-3p, mmu-miR-26a-5p, mmu-miR-297a-5p, mmu-mir-29a, mmu-miR-301b-3p, mmu-miR-324-3p,
mmu-miR-340-5p, mmu-miR-34b-5p, mmu-miR-362-5p, mmu-miR-425-5p, mmu-miR-486a-5p, mmu-miR-541-5p, mmu-miR-758-3p, mmu-miR-7b-5p, mmu-miR-9-5p
